CCL25
Homo sapiens, Harmonizome dataset Pathway Commons Protein-Protein Interactions

chemokine (C-C motif) ligand 25. This antimicrobial gene belongs to the subfamily of small cytokine CC genes. Cytokines are a family of secreted proteins involved in immunoregulatory and inflammatory processes. The CC cytokines are proteins characterized by two adjacent cysteines. The cytokine encoded by this gene displays chemotactic activity for dendritic cells, thymocytes, and activated macrophages but is inactive on peripheral blood lymphocytes and neutrophils. The product of this gene binds to chemokine receptor CCR9. Alternative splicing results in multiple transcript variants. [provided by RefSeq, Sep 2014] (NCBI Entrez Gene Database, 6370)

Link: http://www.ncbi.nlm.nih.gov/gene/6370
Set type: interacting protein
Association: protein-protein associations from low-throughput or high-throughput protein-protein interaction data
Measurement: association by data aggregation

Genes (2):
CCR9, CCR10
